Organism: Homo sapiens
Source: Enrichr library InterPro Domains 2019
Set type: genes whose proteins contain a domain or belong to a family
Resource: https://www.ebi.ac.uk/interpro/

Genes (9):
ARID2, RFX1, RFX2, RFX3, RFX4, RFX5, RFX6, RFX7, RFX8

Set: DNA-binding RFX-type winged-helix domain
